PMC7471930-Data Sheet 1.docx-1-ABL1 ABL1
Homo sapiens, Enrichr library Rummagene kinases

Study: PMC7471930
Set type: gene sets mined from supplementary tables of open-access papers
Resource: https://rummagene.com/

Genes (14):
AKT1, ALK, APC, AR, ARAF, BRAF, BRCA1, BRCA2, CCND1, CCND2, CCND3, CD274, CDK4, CDK6
